Breast_Ma07_28genes_recurrence
Homo sapiens, GeneSigDB

Table 1. The 28-gene signature for breast cancer recurrent and metastatic potential

Tissue: Breast
Study organism: Human
Platform: Custom cDNA Array
Source paper: PMID 17404081, Table11

Genes (21):
TOMM70, FGF2, TXNRD1, PLSCR1, RAD50, IRF5, PDGFRA, DDOST, S100P, SLC25A5, MCM2, SMARCD2, ACOT4, SSBP1, FAT1, INPPL1, INSM1, MCF2, PBX2, RPUSD2, MAP2K2
